# mRNA cleavage factor complex

Organism: Dictyostelium discoideum
Source: Gene Ontology annotations
Aspect: cellular component
Evidence codes: IBA biological aspect of ancestor; IEA electronic annotation; ISS sequence or structural similarity

Any macromolecular complex involved in cleavage or polyadenylation of mRNA molecules.

Genes annotated directly (4):
- DDB_G0269370 (NUDIX hydrolase family protein): part of, IEA; ISS; IBA
- DDB_G0269460 (hypothetical protein): part of, IBA
- pcf11 (ENTH domain-containing protein): part of, IBA
- clp1 (pre-mRNA cleavage complex subunit): part of, IEA

Further genes annotated to more specific terms (14):
- cstf3 (cleavage stimulation factor subunit 3)
- cstf2 (RNA recognition motif-containing protein RRM)
- sympk (hypothetical protein)
- DDB_G0283325 (hypothetical protein)
- cpsf3 (DNA repair metallo-beta-lactamase domain-containing protein)
- cpsf1 (CPSF domain-containing protein)
- DDB_G0272871 (hypothetical protein)
- fip1l1 (cleavage and polyadenylation specificity factor FIP1)
- papA (poly polymerase)
- cstf1 (WD40 repeat-containing protein)
- cpsf2 (DNA repair metallo-beta-lactamase domain-containing protein)
- DDB_G0295793 (WD40 repeat-containing protein)
- DDB_G0285403 (RNA recognition motif-containing protein RRM)
- cpsf4 (CCCH-type zinc finger-containing protein)

Identifier: GO:0005849
Parent terms: is a nuclear protein-containing complex
Child terms with annotated genes: mRNA cleavage and polyadenylation specificity factor complex (12); mRNA cleavage stimulating factor complex (2)
